GO term: toxic substance binding
Species: Xenopus laevis
Database: Gene Ontology annotations
Description: Binding to a toxic substance, a poisonous substance that causes damage to biological systems.
Identifier: GO:0015643
Parent terms: is a binding
Aspect: molecular function
Evidence codes: IEA electronic annotation

Genes annotated directly (2):
- tmem181.L (transmembrane protein 181 L homeolog): enables, IEA
- tmem181.S (transmembrane protein 181 S homeolog): enables, IEA
